Organism: Homo sapiens
Source: Rat Genome Database disease ontology annotations
Evidence codes: IAGP association of genotype and phenotype

Genes annotated directly (1):
- SCAF4 (SR-related CTD associated factor 4): IAGP from ClinVar; IAGP from OMIM; IAGP from ClinVar PMID:25741868; 1 more

Disease: Fliedner-Zweier syndrome
A syndromic intellectual disability characterized by variable manifestations including mild intellectual disability, seizures, behavioral abnormalities, and skeletal and structural anomalies that has material basis in heterozygous mutation in the SCAF4 gene on chromosome 21q22.
Identifier: DOID:0070653
Synonyms: FZS; SCAF4-related syndromic intellectual disability
Parent terms: is a autosomal dominant disease; is a syndromic intellectual disability
